Organism: Homo sapiens
Source: DisGeNET, all sources
Class: Disease or Syndrome

Score 0.3 or more (1):
CTLA4

Score below 0.1, mostly text-mined (5):
LRBA, CD28, HLA-DOA, JAK3, FOXP3

Disease: CTLA4 Haploinsufficiency
UMLS: C4015214
